Relations of Homo sapiens SUGT1 in curated interaction databases, through Pathway Commons

SUGT1 interacts with ACE2 (BioGRID) [PMID 36057605]; ACTR1A (BioGRID) [PMID 34079125]; ACTR2 (BioGRID) [PMID 34079125]; ACVR1C (IntAct) [PMID 25036637]; ADCK1 (IntAct/BioGRID) [PMID 32707033]; AHCY (IntAct) [PMID 28877994]; AHCYL1 (BioGRID) [PMID 22939629]; AIFM1 (BioGRID) [PMID 34079125]; AIP (IntAct/BioGRID) [PMID 25036637]; AKAP1 (BioGRID) [PMID 32877691, 34079125]; AKT1 (IntAct/BioGRID) [PMID 32707033]; ALDH1L2 (IntAct/BioGRID) [PMID 26186194, 28514442, 33961781]; AMBRA1 (BioGRID) [PMID 25499913]; AMN1 (BioGRID) [PMID 33961781]; ANAPC2 (BioGRID) [PMID 34079125]; ARHGEF10 (IntAct/BioGRID) [PMID 32203420]; ARHGEF15 (IntAct/BioGRID) [PMID 32203420]; ARL16 (BioGRID) [PMID 35844135]; ARNT (BioGRID) [PMID 27684187]; AURKB (IntAct/BioGRID) [PMID 28514442, 32707033]; BAG3 (BioGRID) [PMID 23824909]; BICD2 (BioGRID) [PMID 28718761]; BOP1 (IntAct) [PMID 25036637]; BTF3 (BioGRID) [PMID 33644029]; BUB3 (BioGRID) [PMID 21988832].
SUGT1 interacts with C11orf58 (BioGRID) [PMID 22863883]; CACYBP (IntAct/BioGRID) [PMID 25036637]; CAMKV (IntAct/BioGRID) [PMID 32707033]; CAPZB (BioGRID) [PMID 35271311]; CARMIL1 (BioGRID) [PMID 35831314]; CCDC6 (BioGRID) [PMID 35384245]; CCNF (BioGRID) [PMID 36114006]; CCP110 (BioGRID) [PMID 24981860]; CDC42 (HPRD) [PMID 14676191]; CDC5L (IntAct/BioGRID) [PMID 20467437]; CDK10 (IntAct/BioGRID) [PMID 32707033]; CDK13 (IntAct/BioGRID) [PMID 32707033]; CDK16 (IntAct/BioGRID) [PMID 32707033]; CENPH (BioGRID) [PMID 22869522]; CEP104 (IntAct/BioGRID) [PMID 26638075]; CEP170 (IntAct/BioGRID) [PMID 26638075]; CEP97 (IntAct/BioGRID) [PMID 22261722, 25036637, 26638075, 33961781]; CFL1 (BioGRID) [PMID 22863883]; CFLAR (IntAct) [PMID 25036637]; CFTR (IntAct) [PMID 26618866, 31324722, 36012204]; CHMP2A (BioGRID) [PMID 35831314]; CHORDC1 (BioGRID) [PMID 22863883]; CLCN2 (IntAct) [PMID 25036637]; CLIC4 (BioGRID) [PMID 26344197]; CLUAP1 (BioGRID) [PMID 29615496].
SUGT1 interacts with CNOT2 (BioGRID) [PMID 29395067]; CNOT6 (BioGRID) [PMID 33961781]; CNOT6L (BioGRID) [PMID 29395067]; COPS5 (BioGRID) [PMID 31950832]; CORO2B (IntAct) [PMID 25036637]; CRYZ (BioGRID) [PMID 32877691]; CSNK2A1 (BioGRID) [PMID 19398558, 22869522]; CTCFL (IntAct) [PMID 25036637]; CTTN (IntAct) [PMID 28877994]; CUL4A (BioGRID) [PMID 22939629]; CUL5 (BioGRID) [PMID 35831314]; CYLD (BioGRID) [PMID 27591049]; DAPK1 (IntAct/BioGRID) [PMID 32707033]; DARS1 (BioGRID) [PMID 35831314]; DDX39A (BioGRID) [PMID 22863883]; DDX6 (BioGRID) [PMID 35831314]; DDX60 (IntAct/BioGRID) [PMID 30833792]; DET1 (IntAct/BioGRID) [PMID 25036637, 37689310]; DNAJA1 (BioGRID) [PMID 33957083]; DNAJA4 (BioGRID) [PMID 33957083]; DNAJB13 (BioGRID) [PMID 33957083]; DNAJB5 (BioGRID) [PMID 33957083]; DNAJB6 (BioGRID) [PMID 35271311]; DNAJB8 (BioGRID) [PMID 33957083]; DNAJC11 (BioGRID) [PMID 33957083].
SUGT1 interacts with DNAJC12 (BioGRID) [PMID 33957083]; DNAJC7 (BioGRID) [PMID 33957083, 35271311]; DPYSL2 (BioGRID) [PMID 35831314]; DSN1 (BioGRID) [PMID 20404110, 22869522]; DUSP8 (BioGRID) [PMID 27432908]; DYNC1I1 (BioGRID) [PMID 28718761]; DYNLRB1 (BioGRID) [PMID 28718761]; EEF1A1 (BioGRID) [PMID 26545799]; EIF2AK4 (IntAct) [PMID 25036637]; ELOB (BioGRID) [PMID 31253590]; ERBB2 (IntAct) [PMID 25036637]; ERBIN (BioGRID) [PMID 33961781]; ERCC2 (IntAct) [PMID 25036637]; ERCC3 (IntAct) [PMID 25036637]; EVC2 (IntAct/BioGRID) [PMID 26638075]; FAF1 (BioGRID) [PMID 28443643]; FBH1 (IntAct) [PMID 25036637]; FBXL14 (IntAct/BioGRID) [PMID 25036637, 28514442, 33961781]; FBXL17 (IntAct/BioGRID) [PMID 30190310, 33961781]; FBXL19 (IntAct) [PMID 25036637]; FBXL2 (IntAct) [PMID 25036637]; FBXL4 (BioGRID) [PMID 32877691]; FBXL7 (IntAct) [PMID 25036637]; FBXO24 (IntAct) [PMID 25036637]; FBXO25 (IntAct) [PMID 25036637].
SUGT1 interacts with FBXO38 (BioGRID) [PMID 33961781, 35813202]; FBXW2 (IntAct) [PMID 25036637]; FGFR3 (IntAct/BioGRID) [PMID 35384245]; FGFR4 (IntAct/BioGRID) [PMID 35384245]; FKBP4 (IntAct/BioGRID) [PMID 25036637]; FKBP5 (IntAct/BioGRID) [PMID 25036637, 35271311]; FKBP8 (IntAct/BioGRID) [PMID 25036637, 35271311]; FLII (BioGRID) [PMID 33961781]; FLRT2 (IntAct) [PMID 25036637]; FLT4 (IntAct/BioGRID) [PMID 35384245]; FMOD (IntAct) [PMID 25036637]; FOXA1 (BioGRID) [PMID 35831314]; GAN (IntAct) [PMID 25036637]; GLB1 (BioGRID) [PMID 35831314]; GLE1 (BioGRID) [PMID 29395067]; GLRX3 (BioGRID) [PMID 22863883]; GLS (BioGRID) [PMID 35831314]; GNA13 (IntAct/BioGRID) [PMID 25036637, 33961781]; GRK6 (IntAct/BioGRID) [PMID 32707033]; H2BC10 (IntAct/BioGRID) [PMID 25281560]; H2BC4 (IntAct/BioGRID) [PMID 25281560]; H2BC6 (IntAct/BioGRID) [PMID 25281560]; H2BC7 (IntAct/BioGRID) [PMID 25281560]; H2BC8 (IntAct/BioGRID) [PMID 25281560]; HARS1 (BioGRID) [PMID 35831314].
SUGT1 interacts with HDAC11 (IntAct/BioGRID) [PMID 23752268]; HEXB (BioGRID) [PMID 35831314]; HNF4A (BIND) [PMID 14988562]; HNRNPAB (BioGRID) [PMID 35831314]; HNRNPH1 (BioGRID) [PMID 35831314]; HNRNPL (BioGRID) [PMID 35831314]; HPS5 (BioGRID) [PMID 33961781]; HRAS (IntAct) [PMID 34591642]; HSD3B7 (BioGRID) [PMID 34079125]; HSF4 (IntAct/BioGRID) [PMID 25036637]; HSP90AA1 (IntAct/BioGRID) [PMID 14761955, 16501598, 17435760, 17466273, 18818696, 19875381 and 2 more]; HSP90AB1 (IntAct/BioGRID) [PMID 16501598, 18818696]; HSP90B1 (BioGRID) [PMID 27249023]; HSPA1A (BioGRID) [PMID 32687490]; HSPA1B (BioGRID) [PMID 32687490]; HSPA4 (BioGRID) [PMID 17466273]; HSPA7 (BioGRID) [PMID 32687490]; HSPA8 (BioGRID) [PMID 16501598, 32687490]; HTRA2 (IntAct/BioGRID) [PMID 31617661]; IDE (BioGRID) [PMID 35831314]; IDH1 (BioGRID) [PMID 22863883]; IFT122 (IntAct) [PMID 25036637]; ILK (IntAct/BioGRID) [PMID 32707033]; IPO5 (BioGRID) [PMID 35271311]; IRAK1 (IntAct/BioGRID) [PMID 32707033].
SUGT1 interacts with KATNIP (IntAct) [PMID 26714646]; KEAP1 (IntAct) [PMID 25036637]; KLHL1 (IntAct) [PMID 25036637]; KLHL10 (IntAct) [PMID 25036637]; KLHL18 (IntAct/BioGRID) [PMID 26186194, 28514442, 33961781]; KLHL25 (IntAct) [PMID 25036637]; KLHL38 (IntAct) [PMID 25036637]; KSR2 (IntAct) [PMID 25036637]; LAMTOR1 (BioGRID) [PMID 34079125]; LATS2 (IntAct/BioGRID) [PMID 32707033]; LCK (BioGRID) [PMID 34079125]; LCP1 (BioGRID) [PMID 35831314]; LLGL1 (IntAct) [PMID 24366813]; LLGL2 (BioGRID) [PMID 24366813]; LMAN1 (BioGRID) [PMID 34079125]; LRCH1 (IntAct/BioGRID) [PMID 25036637, 33961781]; LRCH3 (IntAct/BioGRID) [PMID 24255178, 25036637, 28514442, 33961781]; LRCH4 (IntAct/BioGRID) [PMID 24255178]; LRGUK (IntAct) [PMID 25036637]; LRR1 (IntAct) [PMID 25036637]; LRRC1 (IntAct/BioGRID) [PMID 25036637, 33961781]; LRRC10 (IntAct/BioGRID) [PMID 25036637, 28514442, 33961781]; LRRC18 (IntAct) [PMID 25036637]; LRRC2 (IntAct) [PMID 25036637]; LRRC20 (BioGRID) [PMID 33961781].
SUGT1 interacts with LRRC23 (BioGRID) [PMID 33961781]; LRRC27 (IntAct) [PMID 25036637]; LRRC28 (BioGRID) [PMID 33961781]; LRRC31 (IntAct) [PMID 25036637]; LRRC36 (BioGRID) [PMID 33961781]; LRRC39 (IntAct/BioGRID) [PMID 25036637, 26186194, 28514442, 33961781]; LRRC40 (IntAct/BioGRID) [PMID 25036637]; LRRC41 (BioGRID) [PMID 33961781]; LRRC42 (IntAct/BioGRID) [PMID 26186194, 28514442, 33961781]; LRRC46 (IntAct) [PMID 25036637]; LRRC49 (IntAct) [PMID 25036637]; LRRC57 (IntAct/BioGRID) [PMID 28514442, 33961781]; LRRC61 (IntAct) [PMID 25036637]; LRRC74A (IntAct) [PMID 25036637]; LRRC8B (IntAct/BioGRID) [PMID 25036637, 28514442, 33961781]; LRRC8E (IntAct/BioGRID) [PMID 25036637, 33961781]; LRRK1 (IntAct/BioGRID) [PMID 32707033]; LRWD1 (IntAct) [PMID 25036637]; LSM14A (BioGRID) [PMID 35831314]; MAP2K7 (IntAct/BioGRID) [PMID 32707033]; MAP3K2 (IntAct/BioGRID) [PMID 32707033]; MAP3K3 (IntAct) [PMID 14743216]; MAP3K8 (IntAct) [PMID 25036637]; MAP4K1 (BioGRID) [PMID 32640226]; MAPK15 (IntAct/BioGRID) [PMID 32707033].
SUGT1 interacts with MAPK6 (IntAct/BioGRID) [PMID 26972000]; MAPT (IntAct) [PMID 26269332, 35063084]; MAX (BIND) [PMID 12808131]; MED20 (IntAct/BioGRID) [PMID 25281560]; MGME1 (BioGRID) [PMID 33961781]; MINK1 (IntAct/BioGRID) [PMID 32707033]; MIS12 (BioGRID) [PMID 20404110, 22869522]; MKS1 (IntAct/BioGRID) [PMID 26638075]; MOS (IntAct) [PMID 25036637]; MRPS25 (BioGRID) [PMID 33961781]; MTCH1 (BioGRID) [PMID 32877691]; MTCH2 (BioGRID) [PMID 32877691]; MYC (BIND/BioGRID) [PMID 12808131, 29467282]; MYG1 (BioGRID) [PMID 22863883]; MYO3B (IntAct/BioGRID) [PMID 32707033]; NAA40 (BioGRID) [PMID 33916271]; NAPA (IntAct) [PMID 28877994]; NAPG (IntAct) [PMID 28877994]; NAT10 (IntAct) [PMID 25036637]; NDN (IntAct/BioGRID) [PMID 32529326]; NEK8 (IntAct/BioGRID) [PMID 26638075]; NEU4 (IntAct/BioGRID) [PMID 28514442, 33961781]; NLRP12 (IntAct) [PMID 25036637]; NLRP2 (IntAct/DIP/BioGRID) [PMID 17420470, 17435760]; NLRP3 (BioGRID) [PMID 17435760].
SUGT1 interacts with NLRP4 (IntAct/DIP/BioGRID) [PMID 17420470, 17435760]; NOD1 (IntAct/DIP/BioGRID) [PMID 17420470, 17435760, 23935490, 25036637]; NOD2 (IntAct/DIP/BioGRID) [PMID 17420470]; NPHP4 (IntAct/BioGRID) [PMID 26638075]; NR1H3 (IntAct) [PMID 25036637]; NR4A1 (BioGRID) [PMID 21988832]; NRBP2 (IntAct/BioGRID) [PMID 32707033]; NSF (BioGRID) [PMID 35831314]; NSL1 (BioGRID) [PMID 20404110, 22869522]; NTRK1 (IntAct/BioGRID) [PMID 25921289, 35384245]; NUP43 (BioGRID) [PMID 26912792]; NWD1 (IntAct) [PMID 25036637]; NXF1 (IntAct) [PMID 25036637]; OFD1 (IntAct/BioGRID) [PMID 26638075]; OPTN (BioGRID) [PMID 33545068]; PAK2 (BioGRID) [PMID 35831314]; PALLD (BioGRID) [PMID 35831314]; PARD6A (IntAct/BioGRID) [PMID 14676191]; PARD6B (HPRD) [PMID 14676191]; PAXIP1 (BioGRID) [PMID 22990118]; PCM1 (BioGRID) [PMID 35384245]; PDK2 (IntAct/BioGRID) [PMID 32707033]; PDRG1 (HPRD) [PMID 14676191]; PEPD (BioGRID) [PMID 35831314]; PEX14 (BioGRID) [PMID 34079125].
SUGT1 interacts with PHGDH (IntAct) [PMID 28877994]; PHLPP1 (IntAct/BioGRID) [PMID 19615732, 23440515, 24145035, 27880917, 28696259, 33397691]; PHLPP2 (IntAct/BioGRID) [PMID 27880917]; PIH1D1 (HPRD) [PMID 14676191]; PIPSL (BioGRID) [PMID 22939629]; PIR (BioGRID) [PMID 22939629]; PIWIL1 (IntAct) [PMID 25036637]; PIWIL2 (IntAct) [PMID 25036637]; PIWIL4 (IntAct) [PMID 25036637]; PLA2G4A (BioGRID) [PMID 35271311]; PLEKHA7 (IntAct) [PMID 28877994]; PLK1 (BioGRID) [PMID 22869522]; PMF1 (BioGRID) [PMID 20404110, 22869522]; PNPO (BioGRID) [PMID 26344197]; POC1A (IntAct/BioGRID) [PMID 26638075]; PODN (IntAct) [PMID 25036637]; PPEF2 (IntAct/BioGRID) [PMID 27880917]; PPIL3 (BioGRID) [PMID 22939629]; PPP5C (IntAct/BioGRID) [PMID 28330616]; PRAME (IntAct) [PMID 25036637]; PRKACG (IntAct/BioGRID) [PMID 32707033]; PRKCI (HPRD) [PMID 14676191]; PRKCZ (HPRD) [PMID 14676191]; PRKN (BioGRID) [PMID 35987950]; PSMA1 (BioGRID) [PMID 22939629].
SUGT1 interacts with PSMB1 (BioGRID) [PMID 22939629]; PSMD3 (BioGRID) [PMID 22939629]; PSME2 (BioGRID) [PMID 35831314]; PTGER4 (IntAct/BioGRID) [PMID 28298427]; PTGES3 (BioGRID) [PMID 35271311]; PTPRF (IntAct/BioGRID) [PMID 27880917]; RAB11A (BioGRID) [PMID 37232246]; RAB25 (BioGRID) [PMID 37232246]; RAF1 (IntAct) [PMID 25036637]; RAG1 (IntAct) [PMID 25036637]; RBM39 (BioGRID) [PMID 35271311]; RDX (BioGRID) [PMID 35831314]; RECQL4 (BioGRID) [PMID 29229926]; RET (IntAct/BioGRID) [PMID 35384245]; RGS11 (IntAct) [PMID 25036637]; RIPK1 (IntAct/BioGRID) [PMID 32707033]; RNF41 (IntAct/BioGRID) [PMID 25036637, 28696259, 33961781]; RPAP3 (IntAct/BioGRID/HPRD) [PMID 14676191, 25036637]; RPGR (IntAct) [PMID 25036637]; RPN1 (IntAct) [PMID 28877994]; RPRD1B (IntAct) [PMID 28877994]; RPS6 (IntAct) [PMID 25036637]; RPS6KB2 (BioGRID) [PMID 25324306]; RPS6KL1 (IntAct/BioGRID) [PMID 32707033]; RPSA (IntAct) [PMID 28877994].
SUGT1 interacts with RPUSD3 (BioGRID) [PMID 32877691]; RRBP1 (IntAct) [PMID 28877994]; RSPRY1 (IntAct) [PMID 28877994]; RSU1 (IntAct/BioGRID) [PMID 25036637, 33961781]; RUVBL2 (BioGRID) [PMID 35271311]; S100A4 (BioGRID) [PMID 22939629]; S100A6 (BioGRID/HPRD) [PMID 12746458]; S100B (HPRD) [PMID 12746458]; S100P (BioGRID/HPRD) [PMID 12746458, 22939629]; SAFB (IntAct) [PMID 28877994]; SAMHD1 (BioGRID) [PMID 35831314]; SCRIB (BioGRID) [PMID 33961781]; SDC4 (IntAct) [PMID 28877994]; SEC13 (IntAct) [PMID 28877994]; SEC23A (IntAct) [PMID 28877994]; SEC23B (IntAct) [PMID 28877994]; SEC24C (IntAct) [PMID 28877994]; SEH1L (IntAct) [PMID 28877994]; SEMA7A (IntAct) [PMID 28877994]; SEPHS1 (IntAct/BioGRID) [PMID 26344197, 28877994]; SEPTIN10 (BioGRID) [PMID 34079125]; SEPTIN2 (IntAct) [PMID 28877994]; SEPTIN7 (IntAct) [PMID 28877994]; SERPINH1 (IntAct) [PMID 28877994]; SET (IntAct) [PMID 28877994].
SUGT1 interacts with SETD1A (IntAct) [PMID 28877994]; SETDB1 (IntAct) [PMID 25036637]; SF1 (IntAct) [PMID 28877994]; SF3B3 (IntAct) [PMID 25036637]; SFPQ (IntAct) [PMID 28877994]; SGF29 (IntAct) [PMID 28877994]; SGTA (IntAct) [PMID 28877994]; SH3GL1 (IntAct) [PMID 28877994]; SH3KBP1 (IntAct) [PMID 28877994]; SHKBP1 (IntAct) [PMID 28877994]; SHOC2 (IntAct/BioGRID) [PMID 25036637, 31980649]; SIK3 (IntAct/BioGRID) [PMID 32707033]; SIM2 (IntAct) [PMID 25036637]; SIPA1L3 (IntAct) [PMID 28877994]; SKP1 (IntAct/BioGRID/HPRD) [PMID 12746458, 16501598, 18818696, 26344197]; SKP2 (IntAct/BioGRID) [PMID 25036637, 28514442, 33961781]; SLBP (IntAct) [PMID 28877994]; SLIT3 (IntAct) [PMID 25036637]; SMN1 (IntAct) [PMID 28877994]; SMN2 (IntAct) [PMID 28877994]; SMTN (IntAct) [PMID 28877994]; SNRNP70 (IntAct) [PMID 28877994]; SNW1 (IntAct/BioGRID) [PMID 20467437, 28877994]; SNX9 (IntAct) [PMID 28877994]; SOCS6 (BioGRID) [PMID 28883622].
SUGT1 interacts with SORBS1 (IntAct) [PMID 28877994]; SORBS2 (IntAct) [PMID 28877994]; SPINT1 (IntAct) [PMID 28877994]; SPTAN1 (IntAct) [PMID 28877994]; SPTBN1 (IntAct) [PMID 28877994]; SQSTM1 (IntAct) [PMID 28877994]; SRC (IntAct) [PMID 28877994]; SRRM2 (IntAct) [PMID 28877994]; SRRT (IntAct) [PMID 28877994]; SSR1 (IntAct) [PMID 28877994]; STIL (IntAct/BioGRID) [PMID 26638075]; STK25 (IntAct/BioGRID) [PMID 32707033]; STOML2 (IntAct) [PMID 28877994]; STON2 (IntAct) [PMID 28877994]; STRADB (IntAct/BioGRID) [PMID 32707033]; STYK1 (IntAct/BioGRID) [PMID 32707033]; SWSAP1 (IntAct) [PMID 31665741]; SYMPK (BioGRID) [PMID 29395067]; TAF1 (BIND) [PMID 12808131]; TBC1D32 (BioGRID) [PMID 32060556]; TDRD9 (IntAct) [PMID 25036637]; TEAD2 (IntAct) [PMID 25036637]; TESK2 (IntAct/BioGRID) [PMID 32707033]; TNK1 (IntAct) [PMID 25036637]; TONSL (IntAct/BioGRID) [PMID 21113133].
SUGT1 interacts with TPT1 (BioGRID) [PMID 28846114]; TREX1 (IntAct) [PMID 25036637]; TRIM17 (IntAct) [PMID 25036637]; TRIM25 (BioGRID) [PMID 35831314]; TRIM28 (BioGRID) [PMID 29955894]; TRIM36 (BioGRID) [PMID 34079125]; TRIM37 (BioGRID) [PMID 32908313]; TRIM56 (IntAct/BioGRID) [PMID 25036637, 29395067]; TRIM67 (BioGRID) [PMID 36215168]; TSC1 (HPRD) [PMID 14676191]; TSSK1B (IntAct/BioGRID) [PMID 32707033]; TTC9C (BioGRID) [PMID 33961781]; TUBA1A (BioGRID) [PMID 32514048]; TUBA4A (BioGRID) [PMID 34079125]; TUBB (BioGRID) [PMID 34079125]; TXNRD1 (BioGRID) [PMID 35831314]; UBE2M (BioGRID) [PMID 28581483]; UBE3A (IntAct/BioGRID) [PMID 29426014]; ULK4 (IntAct/BioGRID) [PMID 32707033]; URI1 (IntAct) [PMID 25036637]; USP18 (IntAct) [PMID 25036637]; USP49 (IntAct) [PMID 25036637]; WDR12 (BioGRID) [PMID 22939629]; WDR27 (IntAct) [PMID 25036637]; WDR76 (IntAct/BioGRID) [PMID 25036637, 25817432].
SUGT1 interacts with WDR90 (BioGRID) [PMID 26186194, 33961781]; WSB2 (IntAct) [PMID 25036637]; XRRA1 (IntAct) [PMID 25036637]; ZNRD2 (BioGRID) [PMID 22939629]; ZRANB1 (BioGRID) [PMID 35944360]; ZSWIM7 (IntAct) [PMID 31665741]; ZXDA (BioGRID) [PMID 35813202].